Set: ceramides
Species: Homo sapiens
Database: Harmonizome dataset GeneRIF Biological Term Annotations
Set type: biological term
Association: gene-biological term associations from literature-supported statements describing functions of genes
Measurement: association by literature curation

Genes (18):
- ABCB1 (ATP binding cassette subfamily B member 1)
- ACER3 (alkaline ceramidase 3)
- CASP14 (caspase 14)
- CASP3 (caspase 3)
- CD40LG (CD40 ligand)
- CERS2 (ceramide synthase 2)
- CERS3 (ceramide synthase 3)
- CERS4 (ceramide synthase 4)
- CERS6 (ceramide synthase 6)
- CERT1 (ceramide transporter 1)
- ELOVL1 (ELOVL fatty acid elongase 1)
- IFNG (interferon gamma)
- IL1B (interleukin 1 beta)
- PLA2G2A (phospholipase A2 group IIA)
- SGMS1 (sphingomyelin synthase 1)
- SMPD1 (sphingomyelin phosphodiesterase 1)
- SMPD2 (sphingomyelin phosphodiesterase 2)
- SPHK1 (sphingosine kinase 1)
